# rRNA (adenine-N6,N6-)-dimethyltransferase activity

Organism: Schizosaccharomyces pombe
Source: Gene Ontology annotations
Aspect: molecular function
Evidence codes: IBA biological aspect of ancestor; IEA electronic annotation

Catalysis of the dimethylation of two adjacent adenine residues in a rRNA, using S-adenosyl-L-methionine as a methyl donor.

Genes annotated directly (1):
- cdh1 (SSU rRNA dimethylase): enables, IEA; IBA

Identifier: GO:0000179
Synonyms: 18S rRNA dimethylase activity; dimethyladenosine transferase activity; S-adenosylmethionine-6-N', N'-adenosyl(rRNA) dimethyltransferase activity
Parent terms: is a N-methyltransferase activity; is a rRNA (adenine) methyltransferase activity
Child terms with annotated genes: 18S rRNA (adenine(1779)-N(6)/adenine(1780)-N(6))-dimethyltransferase activity (1)
